Relations of Homo sapiens COA6 in curated interaction databases, through Pathway Commons

COA6 interacts with AIFM1 (IntAct/BioGRID) [PMID 29568061]; ATP5PF (BioGRID) [PMID 22939629]; CABP2 (IntAct/BioGRID) [PMID 32296183]; CD81 (IntAct) [PMID 26212323]; COA1 (BioGRID) [PMID 22356826]; COX14 (IntAct/BioGRID) [PMID 29568061]; COX4I1 (IntAct/BioGRID) [PMID 29568061]; DSTN (BioGRID) [PMID 31536960]; DTX2 (IntAct/BioGRID) [PMID 32296183]; FZR1 (BioGRID) [PMID 33306668]; GABARAP (IntAct) [PMID 20562859]; ISOC2 (BioGRID) [PMID 31536960]; MSRB2 (BioGRID) [PMID 31536960]; MT-CO2 (BioGRID) [PMID 25959673]; PKM (BioGRID) [PMID 31536960]; PLGRKT (IntAct/BioGRID) [PMID 29568061]; PMAIP1 (BioGRID) [PMID 32913203]; PRNP (IntAct/BioGRID) [PMID 29791485]; SCO1 (IntAct/BioGRID) [PMID 29568061]; SCO2 (BioGRID) [PMID 25959673]; SFXN1 (IntAct/BioGRID) [PMID 29568061]; STYX (IntAct/BioGRID) [PMID 28007894]; TMEM192 (BioGRID) [PMID 33545068]; TRAF6 (BioGRID) [PMID 36098982]; TTC19 (IntAct/BioGRID) [PMID 32296183].
COA6 interacts with ZRANB1 (BioGRID) [PMID 35944360].